Organism: Rattus norvegicus
Source: Reactome, Enrichment Map gene sets
Note: members projected from human orthologs

Genes (17):
Apob Fgr Lrp8 Mapk14 Pecam1 Pla2g4a Ppp2ca Ppp2cb Ppp2r1a Ppp2r1b Ppp2r5a Ppp2r5b Ppp2r5c Ppp2r5d Ppp2r5e Ptpn11 Ptpn6

Pathway: Platelet sensitization by LDL
Identifier: R-RNO-432142.1
